GO term: centrosome duplication
Species: Xenopus tropicalis
Database: Gene Ontology annotations
Description: The replication of a centrosome, a structure comprised of a pair of centrioles and peri-centriolar material from which a microtubule spindle apparatus is organized.
Identifier: GO:0051298
Synonyms: centrosome replication
Parent terms: is a cell cycle process; part of centrosome cycle
Child terms with annotated genes: centriole replication (21)
Aspect: biological process
Evidence codes: IBA biological aspect of ancestor; IEA electronic annotation; ISS sequence or structural similarity

Genes annotated directly (6):
- ccp110 (centriolar coiled-coil protein 110kDa): acts upstream of or within, IEA
- ckap5 (cytoskeleton associated protein 5): involved in, IBA
- nde1 (nudE neurodevelopment protein 1): acts upstream of or within, ISS
- cep192 (centrosomal protein 192kDa): acts upstream of or within, IEA
- usp33 (ubiquitin specific peptidase 33): acts upstream of or within, ISS
- sac3d1 (SAC3 domain containing 1): involved in, IBA

Further genes annotated to more specific terms (20):
c2cd3 ccdc57 cdk5rap2 cep152 cep44 cep63 cetn2 cetn4 cntrob cpap deup1 KIAA0753 plk4 poc1b rttn sass6 sass6l tcp10l2 wdr62 wdr90
